# GOBP_RESPONSE_TO_UV_B

Organism: Mus musculus
Source: MSigDB 2026.2.Mm, GO biological process

response to UV-B

Members (27):
- Il12a (interleukin 12a)
- Bcl2 (B cell leukemia/lymphoma 2)
- Rela (Rela proto-oncogene, NFKB subunit)
- Hmgn1 (high mobility group nucleosomal binding domain 1)
- Mapk11 (mitogen-activated protein kinase 11)
- Xpc (xeroderma pigmentosum, complementation group C)
- Map2k3 (mitogen-activated protein kinase kinase 3)
- Il12b (interleukin 12b)
- Hyal2 (hyaluronoglucosaminidase 2)
- Map2k6 (mitogen-activated protein kinase kinase 6)
- Mme (membrane metallo endopeptidase)
- Ivl (involucrin)
- Dsg1a (desmoglein 1 alpha)
- Dsg1c (desmoglein 1 gamma)
- Nlrp1a (NLR family, pyrin domain containing 1A)
- Mfap4 (microfibrillar-associated protein 4)
- Mapk14 (mitogen-activated protein kinase 14)
- Crip1 (cysteine-rich protein 1)
- Dsg1b (desmoglein 1 beta)
- Stk11 (serine/threonine kinase 11)
- Map3k20 (mitogen-activated protein kinase kinase kinase 20)
- Ercc6 (excision repair cross-complementing rodent repair deficiency, complementation group 6)
- Cdkn1a (cyclin dependent kinase inhibitor 1A)
- Msh2 (mutS homolog 2)
- Hyal3 (hyaluronoglucosaminidase 3)
- Nlrp1b (NLR family, pyrin domain containing 1B)
- Hyal1 (hyaluronoglucosaminidase 1)

Exact source: GO:0010224
